# negative regulation of very-low-density lipoprotein particle clearance

Organism: Xenopus tropicalis
Source: Gene Ontology annotations
Aspect: biological process
Evidence codes: IBA biological aspect of ancestor

Any process that decreases the rate, frequency or extent of very-low-density lipoprotein particle clearance. Very-low-density lipoprotein particle clearance is the process in which a very-low-density lipoprotein particle is removed from the blood via receptor-mediated endocytosis and its constituent parts degraded.

Genes annotated directly (1):
- lrpap1 (LDL receptor related protein associated protein 1): involved in, IBA

Identifier: GO:0010916
Synonyms: negative regulation of VLDL clearance; negative regulation of VLDL particle clearance
Parent terms: is a regulation of very-low-density lipoprotein particle clearance; is a negative regulation of lipoprotein particle clearance
Regulates: negatively regulates very-low-density lipoprotein particle clearance
